Set: GOBP_MICROTUBULE_BASED_PROCESS
Species: Homo sapiens
Database: MSigDB 2026.2.Hs, GO biological process
Description: microtubule-based process
Exact source: GO:0007017

Members (1015):
DNAAF11, KIF13B, HAUS2, CEP44, GPSM2, MACF1, MAPT, CENPA, TTK, PSMB5, FER, SPAG17, ODAD2, TTL, TUBGCP4, TAOK1, CCNL2, CEP57, SAPCD2, RSPH3, PSMB3, TTLL8, PSME4, SKA3, CLIP3,
TTLL3, ADCY10, CKAP2, CHMP4A, ODF2, MYCBPAP, ZNF207, PARD6B, PRICKLE1, CSTPP1, SRGAP2, TUBB8, SEMG2, SYBU, PPP1R35, CCNF, KATNAL1, IFT172, HSPA1B, CTNNB1, SSX2IP, TLE6, ARHGEF7, DRG1, KHDC3L,
CEP57L1, NPM1, IFT25, KIF20A, TACR3, NME8, CYB5D1, DNAI2, CEP78, TPGS1, CFAP221, CATSPERQ, CHMP4B, GAS2L1, BRCA1, PSMA1, FSD1, DNAH12, STAU2, TEDC2, SKA2, IFT43, CFAP161, RPS3, INSC,
ARRB1, PGAM4, DNAJB13, ADAM7, LDHC, RNF4, MECP2, CATSPERH, NAT10, MAP2K1, MZT2B, FMN2, RIBC2, TAC1, GTSE1, SPG11, CFAP276, CLIP2, ESPL1, TAC3, BCCIP, TUBGCP5, SLAIN1, EML3, UVRAG,
SPEM1, RTTN, AURKB, EFHB, LAMP1, TEKTL1, SPICE1, NUSAP1, CUL7, KIZ, AKAP3, ARHGEF2, RANGRF, EML4, SON, INPPL1, TUBA3C, CHP1, DNAAF19, BRSK1, TRIM36, LLGL2, DRC8, SLAIN2, CFAP61,
IFT70A, KANK1, FBXL13, MKKS, ARMCX1, ACTR10, DYNLT2B, TEKT1, TPPP2, EFCAB6, RBX1, MARK4, DNAAF8, SPAG6, CLN3, IFT140, TTLL7, LZTFL1, CDC20B, KXD1, CHEK2, PSRC1, APC, RMDN1, CNTLN,
ODAD1, RUFY3, ZMYND12, DCX, STK36, XRCC2, CETN2, KATNAL2, ROCK1, DYNC1H1, CCNL1, PCLAF, DLG2, DRC7, SSNA1, CALML5, MID1, STMND1, LRRC23, ARL8A, PARD6G, FGF13, ATP1A4, XRCC3, DNAH17,
CSNK1D, CSAG1, TPPP, PRKAA2, SIK3, CEP68, MAP1B, TMEM67, DCLK2, TAC4, AP3S2, RIPOR2, MAP7D3, HOATZ, ARMCX2, RAB6A, BRCA2, NME5, CFAP100, IQUB, UHRF1, KIF21A, DNAAF3, KIF1A, CCP110,
NCOR1, GEN1, FNTA, TOGARAM1, TRIM58, AQP4, CIMIP2C, TUBB4A, CEP250, WDR73, BLOC1S1, CHMP1B, TTC29, CFAP70, BORA, CCDC61, DZIP1, PACRG, CLTB, ADCY3, ITGB1BP2, PSMB6, HAP1, HNRNPU, TBCEL,
STAU1, KIF18B, ATG16L1, CCNYL1, CCDC88C, GOLGA2, CCDC146, TACR1, PCM1, IFT38, IFT20, ARHGEF10, CATSPERD, CFAP69, CFAP157, DTNBP1, NEK7, ABRAXAS1, GAPDH, HSPA1A, TTLL9, TMEM201, PLK1, NDC80, CEP126,
SAXO4, PSME3, MAPRE2, WDPCP, DNAAF5, MARK3, CDK11B, BIRC5, KIF1C, TTLL1, HAUS8, TEX101, CCDC102B, KIF20B, SIRT1, CCDC120, BORCS8, KIF3C, CEP350, RGS14, GTF2B, CFAP144, KIFBP, KATNB1, CFAP126,
AKAP4, CHORDC1, PSMA3, TPPP3, APC2, CLASP1, CFAP298, FKBP4, MZT2A, TUBG2, CFAP77, SPEM3, LIMK2, BBS1, RSPH14, KIF7, RP1L1, FIGN, PSMA8, BAG3, CHD3, SENP6, ENKUR, TRPV4, KIF2C,
IFT70B, NDE1, IFT27, TUBB6, EML2, OBSL1, GNAI1, TTC21A, TSSK6, CALML4, CDCA8, SOD1, POC1B, SBDS, DLG1, RABL2A, TERF2, BORCS6, KIF3B, ABRAXAS2, PRKACA, KLC1, PARD3, AP3M2, HOOK3,
LRPPRC, TTLL4, COPG1, KIF2A, CFL1, PDCD6IP, TUBA8, NTMT1, FIGNL1, CIMAP1A, RAE1, SDCCAG8, NUF2, MAP6, DYNC2LI1, CHMP5, ARMCX3, FEZ1, NDEL1, SPIRE2, CFAP46, WDR19, TMEM232, KATNBL1, CABYR,
TLN1, CFAP68, CUL1, RPGR, FYCO1, TACC2, TRIM54, CHMP2B, RACGAP1, CCDC78, CATSPER1, CDH5, HSPB1, C2CD3, DRC11, PSMB7, CDK5R1, DRC10, TUBB8B, PTPA, TMEM217, DYNC1I1, INTU, TUBB1, FIGNL2,
CCNB1, TACC1, HAUS4, DNAL1, SKP1, WRAP73, MAP7D2, MEIG1, CCDC181, SPEF1, DYNLT4, DYNLT1, MREG, GCC2, PPP2CA, DNAH9, ATXN7, CDC14A, OOEP, ITGB1, TRIM46, PSMA2, SMCP, KLC4, SPAG16,
SLC22A16, RAB6C, TXNDC2, TEKTIP1, TUBA3E, CFAP47, MAP10, TEDC1, CDK5, STMN1, MZT1, PARD6A, STMN3, RSPH6A, PKHD1, DYNLT2, NCKAP5, CDC14B, CNP, HDAC6, NINL, EPPIN, DRC5, KIF18A, ZPR1,
KIF4A, SUN1, GSK3B, TPGS2, CEP120, MAP1S, LCA5, DNAH3, LRRC46, AP3D1, CDR2L, SMC1A, SPATA7, TUBGCP6, RHOT1, DNAI4, DNAAF2, BLOC1S4, CATSPERB, NUDC, TTLL5, MAP7, TEKT3, RAN, TNKS,
DIXDC1, INTS13, POC5, C10orf90, HOOK2, DCAF13, PLK5, KIF13A, FSIP2, CPAP, KANSL3, CHMP2A, SEMG1, TXNDC9, RSPH9, LSM14A, NEFH, PLK4, UBB, CAPN6, CLIP1, GBA2, KIF26B, CFAP97D1, TUBB,
STMN4, ATF5, CROCC, CEP97, ACTR1B, PSMA5, WDR62, WASHC5, TUBE1, CATSPER4, DNAH6, LMNA, HAUS3, PPP2R1B, FBXW5, MAP2, SKA1, PKD2, AP3B2, KIF11, PEX14, GARIN2, RAB11A, DUSP21, SLC9B2,
DNALI1, RHOA, PARP3, SPMIP11, ROCK2, DYRK1A, PPFIA1, DLGAP5, MAPRE3, ARMCX6, DNAI3, CHMP3, CAV3, SEPTIN12, STIL, KIF5B, RAB27B, INO80, MAP6D1, FOXJ1, BICDL1, CFAP65, NLRP2, BMERB1, SNAPIN,
KTN1, SAXO6, GJA1, KASH5, CRYAB, VPS4B, CFAP45, DRC3, BCL2L10, NEK2, KIF19, AUNIP, MISP, RCC1, KLC2, CENATAC, GAS2L3, PAFAH1B1, EFCAB9, MAPK15, UXT, TNP1, NSFL1C, CKAP5, HDAC3,
HEPACAM2, ATAT1, SLK, TEKT4, KLHL42, RFX3, CEP43, INPP5J, MTCL1, TUB, CHMP6, DISC1, PARD3B, CENPE, NLRP5, CFAP58, ATG5, CCR6, RBM14, KIFC2, AAAS, DIAPH1, CDK5RAP2, PPP2CB, KIF5C,
DNAH14, GAPDHS, DNAAF1, CCDC68, ARHGAP21, BBS2, KIAA1614, TUBB3, DNAAF10, KIF27, PDE4DIP, ARMC10, CFAP141, ERBB2, CCDC66, APP, CFAP20, HIF1A, ROPN1L, EZR, PIERCE1, CFAP44, DYNLRB1, RAB17, TUBB2A,
CCDC170, ANKRD53, CEP19, SAC3D1, AP3M1, AKTIP, CENPH, RIBC1, ARMC3, TEKT2, CEP20, CIB1, FHIP1B, DST, KIF23, CFAP107, CDC42, HAUS5, MAP7D1, IFT122, CCDC38, PPFIBP1, UBXN2B, RHOT2, E2F4,
IRGC, CPLANE2, CATSPERZ, KIF4B, CLTC, TBCD, CEP72, IFT81, CCSER2, RSPH4A, ALMS1, RP1, DNAI1, CEP295, GIT1, ANKFN1, TUBGCP3, CAMSAP3, TRIM37, CFAP73, CFAP54, KIFAP3, CCDC8, MARK2, BORCS7,
PAK1, TUBB4B, SUN2, DRC11L, GAS2L2, GK2, RAB21, BICD2, AP3B1, CUL9, RUFY4, ATXN3, NEK10, EML1, DNAAF6, KIF3A, CATSPER2, KIFC1, MAP3K11, CABS1, IFT57, CCSAP, SPMIP8, TTLL11, KANSL1,
KPNB1, KAT5, CATSPER3, DNAH7, DCTN6, NCKAP5L, CETN3, KIFC3, DYNLL1, PIBF1, DYNC1LI2, CFAP210, PRUNE1, STAG2, NLRP7, ZW10, SETD2, NEK6, WDR35, CEP192, PSMB4, BICDL2, TUBA1A, SPMIP9, OCLN,
PSMB2, NUMA1, CFAP95, CCDC15, CEP70, FAM107A, SPEF2, EPHA3, FHIP1A, DNAH8, TULP3, AKAP9, IFT46, SPDL1, KIF1B, SPC25, HAUS6, NETO1, NIN, KIF16B, PSMA7, LZTS2, MAPK8IP3, AURKA, FAM170A,
KAT2B, CHMP7, BORCS5, SPMIP6, TOGARAM2, CDC14C, WASF1, ROPN1B, CILK1, DDB1, SPAG5, TUBA4A, CCDC40, IFT56, STAG1, CLTA, VCP, SNCA, CATSPERT, PPP1R12A, CATSPERG, KIF12, CGN, CNTROB, CEP295NL,
TTBK2, SORD, CAMSAP2, CDKL5, BLOC1S3, KIF22, PEX1, JHY, NEFL, DNAH2, RABGEF1, PRC1, RABL2B, ODAD3, MID1IP1, PSMB1, TMEM230, CYLD, MAK, IFT74, PADI6, CFAP90, ARMC2, PPP2R3C, SLC16A1,
DRC4, FLOT2, FAM110A, CFAP52, DCTN1, SPACA9, FUZ, DOCK7, IFT54, PSMA6, SRGAP2C, CCDC88A, MAFIP, SLC9B1, FHIP2A, IQCF1, DYNC1I2, GPSM1, WDR90, YIF1B, VAMP7, CCDC13, CETN1, NHERF1, DYNLT5,
CHEK1, CCDC57, DNM2, GSK3A, BBOF1, TPR, TTLL2, ING2, DNAL4, AURKC, CCDC69, SPIRE1, SFPQ, DRC2, DCTN2, CDK2AP2, CEP131, TBCC, USP33, KIF15, DYNLRB2, CDK11A, TUBA4B, MAPRE1, ARL8B,
BLOC1S5, CDK1, FLNA, CATSPERE, ZMYND10, PRDM14, TTC12, PURA, SEPTIN4, KIF25, RAB1A, STK11, DNAH11, MAP1A, SPAG1, CCDC63, NME7, CRIPT, LLGL1, CAMSAP1, DYNC2H1, NPHP3, KAT2A, CDK2, ACTB,
PRSS55, DNAH5, RNF19A, STARD9, QRICH2, CFAP251, TUBA3D, RANBP9, CHMP1A, DAG1, BLOC1S2, PFN4, IFT80, EFHC1, VDAC3, ODAD4, TRAK2, INCENP, LRRC49, TEKT5, DYNLL2, DYNC2I2, NUP62, KLC3, ARMC12,
DNAH1, HDGFL3, HOOK1, NSUN7, CEP85, DYNC2I1, AP3S1, CFAP74, CIMIP2A, PLK2, DAW1, CFAP206, CEP152, CLASP2, TTLL13, IFT22, DYNLT3, ABL1, TPX2, NEDD1, GPR45, CFAP91, HYDIN, KIF9, RNASE10,
DDX4, BICD1, KIF24, LCA5L, CEP76, KATNA1, MAP4, SPMIP10, BRSK2, PHLDB2, TUBGCP2, TUBAL3, TBCB, HTT, NAV3, TUBD1, TBC1D21, HAUS7, CEP128, MGARP, IGBP1, KNSTRN, TTLL6, EFNA5, EFHC2,
NAV1, FNTB, KIAA0753, MCIDAS, PRKAA1, CFAP53, PLK3, HAUS1, HSBP1, KIF5A, DRC9, ROPN1, DRC1, GRK2, KIF6, MAP9, TBCE, MARK1, SPAST, CHMP4BP1, KIF21B, BBS4, TSSK4, CLIP4, CLXN,
TRDN, PPP2R1A, TACR2, TUBA1B, SPAG8, RSPH1, PRM3, LRGUK, CEP63, SGO1, TMEM108, CEP135, ZBED3, MEMO1, DEFB1, DNAH10, PSMA4, CCDC187, CCDC39, BLOC1S6, ENKD1, CALML6, DYNC1LI1, PTEN, KIF14,
CHMP4C, OFD1, ASPM, PEX13, SMC3, MNS1, TRAK1, TACC3, IFT88, CFAP43, OPA1, EFCAB11, SPA17, ILK, PIERCE2, NAT9, PCNT, DNAAF4, ATP2B4, KIF28P, ULK4, ARL2, ACTR1A, APBA1, MOS,
TTC21B, IFT52, CCDC88B, TUBG1, STMN2, AFG2B, TUBA1C, FES, TUBB2B, SASS6, KIF2B, DEUP1, KIF17, DNHD1, DYDC1
